regulation of microtubule polymerization
Arabidopsis thaliana, Gene Ontology annotations

Any process that modulates the frequency, rate or extent of microtubule polymerization.

Identifier: GO:0031113
Parent terms: is a regulation of microtubule polymerization or depolymerization; is a regulation of protein polymerization; is a regulation of supramolecular fiber organization
Regulates: regulates microtubule polymerization
Child terms with annotated genes: regulation of microtubule nucleation (3); negative regulation of microtubule polymerization (2); positive regulation of microtubule polymerization (3)
Aspect: biological process
Evidence codes: IBA biological aspect of ancestor

Genes annotated directly (1):
- PCAP1 (plasma-membrane associated cation-binding protein 1): involved in, IBA

Further genes annotated to more specific terms (5):
NEDD1, SPC98, AT5G17410, MAP18, MAP65-1
